# Li-Campeau syndrome

Organism: Homo sapiens
Source: GenCC gene-disease validity submissions

Genes (1):
- UBR7 (ubiquitin protein ligase E3 component n-recognin 7): strong (autosomal recessive, Labcorp Genetics (formerly Invitae)) PMID:33340455 PMID:36757286; strong (autosomal recessive, G2P) PMID:21937992 PMID:33340455; strong (autosomal recessive, PanelApp Australia) PMID:33340455

Identifier: MONDO:0030963
